# GOMF_DNA_BINDING_BENDING

Organism: Homo sapiens
Source: MSigDB 2026.2.Hs, GO molecular function

DNA binding, bending

Members (18):
- FOXC1 (forkhead box C1)
- FOXD1 (forkhead box D1)
- FOXD4 (forkhead box D4)
- FOXI1 (forkhead box I1)
- FOXL1 (forkhead box L1)
- HHEX (hematopoietically expressed homeobox)
- HMGA1 (high mobility group AT-hook 1)
- HMGA2 (high mobility group AT-hook 2)
- HMGB1 (high mobility group box 1)
- HMGB2 (high mobility group box 2)
- HMGB3 (high mobility group box 3)
- LEF1 (lymphoid enhancer binding factor 1)
- PARP1 (poly(ADP-ribose) polymerase 1)
- SAP30L (SAP30 like)
- TERF1 (telomeric repeat binding factor 1)
- TOP1 (DNA topoisomerase I)
- TOP2A (DNA topoisomerase II alpha)
- TREX1 (three prime repair exonuclease 1)

Exact source: GO:0008301
